Organism: Gallus gallus
Source: Gene Ontology annotations
Aspect: molecular function
Evidence codes: IBA biological aspect of ancestor

Genes annotated directly: enables, IBA (11):
A0A8V0Y5K4 A0A8V0Y5L9 A0A8V0YIF6 A0A8V0YIQ0 IFNA3 IFNKL1 IFNW1 LOC100858177 LOC121106526 LOC768614 LOC776018

GO term: type I interferon receptor binding
Binding to an interferon-type I receptor, a heterodimeric complex composed of an alpha subunit (IFNAR1) and a beta subunit (IFNAR2).
Identifier: GO:0005132
Synonyms: interferon-alpha/beta receptor binding
Parent terms: is a cytokine receptor binding; is a protein-containing complex binding
